Organism: Mus musculus
Source: DIANA-TarBase v9

Targets supported by HITS-CLIP (1):
- Tln1 (talin 1)

microRNA: mmu-miR-216c-3p
